# potassium:proton antiporter complex

Organism: Escherichia coli K-12
Source: Gene Ontology annotations
Aspect: cellular component
Evidence codes: IBA biological aspect of ancestor; IPI physical interaction; NAS non-traceable author statement

A protein complex which is capable of potassium:proton antiporter activity.

Genes annotated directly (8):
- kdpA (K(+) transporting P-type ATPase subunit KdpA): part of, IPI PMID:28636601; IBA
- kdpB (K(+) transporting P-type ATPase subunit KdpB): part of, IPI PMID:28636601; IBA
- kdpC (K(+) transporting P-type ATPase subunit KdpC): part of, IPI PMID:28636601; IBA
- kdpF (K(+) transporting P-type ATPase subunit KdpF): part of, IPI PMID:28636601
- kefB (K(+) : H(+) antiporter KefB): part of, NAS PMID:9023177
- kefC (K(+) : H(+) antiporter KefC): part of, IPI PMID:19523906
- kefF (regulator of KefC-mediated potassium transport and quinone oxidoreductase): part of, IPI PMID:19523906
- kefG (glutathione-regulated potassium-efflux system ancillary protein KefG): part of, NAS PMID:9023177

Identifier: GO:1903103
Parent terms: is a transmembrane transporter complex
